positive regulation of calcium ion transport (GO:0051928)
Homo sapiens, miEAA, GO Annotations indirect mature

microRNAs (353):
hsa-let-7a-5p, hsa-let-7g-3p, hsa-miR-106a-3p, hsa-miR-106a-5p, hsa-miR-106b-5p, hsa-miR-10a-5p, hsa-miR-10b-5p, hsa-miR-1185-1-3p, hsa-miR-1185-2-3p, hsa-miR-1193, hsa-miR-122-5p, hsa-miR-1225-3p, hsa-miR-1233-3p, hsa-miR-124-3p, hsa-miR-1251-3p, hsa-miR-1256, hsa-miR-125a-3p, hsa-miR-125a-5p, hsa-miR-1267, hsa-miR-1272, hsa-miR-1275, hsa-miR-1297, hsa-miR-1301-3p, hsa-miR-1304-3p, hsa-miR-130a-3p,
hsa-miR-130b-3p, hsa-miR-1343-3p, hsa-miR-136-3p, hsa-miR-136-5p, hsa-miR-142-3p, hsa-miR-143-5p, hsa-miR-1468-3p, hsa-miR-146a-5p, hsa-miR-146b-5p, hsa-miR-149-3p, hsa-miR-150-5p, hsa-miR-151a-3p, hsa-miR-155-5p, hsa-miR-15a-5p, hsa-miR-15b-5p, hsa-miR-16-5p, hsa-miR-17-5p, hsa-miR-181a-2-3p, hsa-miR-181a-5p, hsa-miR-181b-5p, hsa-miR-181c-5p, hsa-miR-181d-3p, hsa-miR-181d-5p, hsa-miR-186-3p, hsa-miR-186-5p,
hsa-miR-18a-5p, hsa-miR-193b-3p, hsa-miR-195-5p, hsa-miR-1976, hsa-miR-19a-3p, hsa-miR-19a-5p, hsa-miR-19b-1-5p, hsa-miR-19b-2-5p, hsa-miR-19b-3p, hsa-miR-200c-3p, hsa-miR-203b-3p, hsa-miR-204-3p, hsa-miR-204-5p, hsa-miR-2052, hsa-miR-208a-3p, hsa-miR-208b-3p, hsa-miR-20a-5p, hsa-miR-20b-5p, hsa-miR-21-5p, hsa-miR-2110, hsa-miR-2115-5p, hsa-miR-2116-3p, hsa-miR-214-3p, hsa-miR-223-3p, hsa-miR-2276-5p,
hsa-miR-24-3p, hsa-miR-25-3p, hsa-miR-25-5p, hsa-miR-2681-3p, hsa-miR-26a-5p, hsa-miR-26b-5p, hsa-miR-29a-5p, hsa-miR-301a-3p, hsa-miR-301b-3p, hsa-miR-302a-3p, hsa-miR-302b-3p, hsa-miR-302c-3p, hsa-miR-302d-3p, hsa-miR-302e, hsa-miR-3074-5p, hsa-miR-31-5p, hsa-miR-3130-5p, hsa-miR-3133, hsa-miR-3135b, hsa-miR-3150a-3p, hsa-miR-3153, hsa-miR-3156-5p, hsa-miR-3158-5p, hsa-miR-3183, hsa-miR-3192-3p,
hsa-miR-32-5p, hsa-miR-329-3p, hsa-miR-335-5p, hsa-miR-33b-3p, hsa-miR-3606-3p, hsa-miR-3609, hsa-miR-3613-3p, hsa-miR-362-3p, hsa-miR-363-3p, hsa-miR-3652, hsa-miR-3659, hsa-miR-3664-5p, hsa-miR-3665, hsa-miR-3666, hsa-miR-367-3p, hsa-miR-367-5p, hsa-miR-3682-3p, hsa-miR-3689d, hsa-miR-372-3p, hsa-miR-373-3p, hsa-miR-377-5p, hsa-miR-378a-5p, hsa-miR-3920, hsa-miR-3934-5p, hsa-miR-3941,
hsa-miR-3977, hsa-miR-411-5p, hsa-miR-424-5p, hsa-miR-4251, hsa-miR-4252, hsa-miR-4260, hsa-miR-4276, hsa-miR-4282, hsa-miR-4295, hsa-miR-4328, hsa-miR-4423-5p, hsa-miR-4430, hsa-miR-4433a-3p, hsa-miR-4438, hsa-miR-4447, hsa-miR-4450, hsa-miR-4463, hsa-miR-4465, hsa-miR-4466, hsa-miR-4469, hsa-miR-4472, hsa-miR-4482-5p, hsa-miR-4499, hsa-miR-4509, hsa-miR-450a-2-3p,
hsa-miR-4524a-5p, hsa-miR-4524b-5p, hsa-miR-4525, hsa-miR-4534, hsa-miR-4537, hsa-miR-454-3p, hsa-miR-455-3p, hsa-miR-4635, hsa-miR-4640-5p, hsa-miR-4645-3p, hsa-miR-4646-5p, hsa-miR-4665-5p, hsa-miR-4667-3p, hsa-miR-4668-5p, hsa-miR-4680-5p, hsa-miR-4684-3p, hsa-miR-4688, hsa-miR-4691-3p, hsa-miR-4706, hsa-miR-4713-5p, hsa-miR-4717-3p, hsa-miR-4723-3p, hsa-miR-4723-5p, hsa-miR-4726-5p, hsa-miR-4728-5p,
hsa-miR-4731-5p, hsa-miR-4735-5p, hsa-miR-4736, hsa-miR-4740-3p, hsa-miR-4742-3p, hsa-miR-4744, hsa-miR-4747-5p, hsa-miR-4749-5p, hsa-miR-4762-3p, hsa-miR-4768-3p, hsa-miR-4772-3p, hsa-miR-4775, hsa-miR-4780, hsa-miR-4795-5p, hsa-miR-4796-3p, hsa-miR-4799-5p, hsa-miR-483-3p, hsa-miR-486-3p, hsa-miR-490-3p, hsa-miR-490-5p, hsa-miR-497-5p, hsa-miR-498-5p, hsa-miR-500a-3p, hsa-miR-500b-3p, hsa-miR-5010-5p,
hsa-miR-503-5p, hsa-miR-504-3p, hsa-miR-5047, hsa-miR-505-5p, hsa-miR-506-5p, hsa-miR-5089-5p, hsa-miR-5094, hsa-miR-512-3p, hsa-miR-513a-3p, hsa-miR-513b-3p, hsa-miR-513c-3p, hsa-miR-515-3p, hsa-miR-516a-3p, hsa-miR-516b-3p, hsa-miR-5186, hsa-miR-5190, hsa-miR-5193, hsa-miR-5196-5p, hsa-miR-5197-5p, hsa-miR-519a-3p, hsa-miR-519b-3p, hsa-miR-519c-3p, hsa-miR-519d-3p, hsa-miR-519e-3p, hsa-miR-520a-3p,
hsa-miR-520b-3p, hsa-miR-520c-3p, hsa-miR-520d-3p, hsa-miR-520e-3p, hsa-miR-520f-3p, hsa-miR-520g-3p, hsa-miR-520h, hsa-miR-526b-3p, hsa-miR-532-3p, hsa-miR-544b, hsa-miR-545-5p, hsa-miR-548ah-5p, hsa-miR-548aj-5p, hsa-miR-548as-3p, hsa-miR-548av-5p, hsa-miR-548aw, hsa-miR-548f-5p, hsa-miR-548g-5p, hsa-miR-548k, hsa-miR-548n, hsa-miR-548u, hsa-miR-548x-5p, hsa-miR-5572, hsa-miR-5581-3p, hsa-miR-5589-5p,
hsa-miR-5697, hsa-miR-5698, hsa-miR-586, hsa-miR-587, hsa-miR-589-5p, hsa-miR-590-3p, hsa-miR-603, hsa-miR-6076, hsa-miR-6077, hsa-miR-6086, hsa-miR-615-3p, hsa-miR-619-5p, hsa-miR-623, hsa-miR-625-5p, hsa-miR-630, hsa-miR-640, hsa-miR-642a-5p, hsa-miR-646, hsa-miR-647, hsa-miR-649, hsa-miR-6499-3p, hsa-miR-6501-5p, hsa-miR-6504-3p, hsa-miR-6505-3p, hsa-miR-6506-5p,
hsa-miR-6508-3p, hsa-miR-6512-3p, hsa-miR-6516-5p, hsa-miR-658, hsa-miR-660-5p, hsa-miR-6720-5p, hsa-miR-6721-5p, hsa-miR-6732-3p, hsa-miR-6733-5p, hsa-miR-6736-3p, hsa-miR-6739-5p, hsa-miR-6742-3p, hsa-miR-6743-5p, hsa-miR-6749-3p, hsa-miR-675-5p, hsa-miR-6763-5p, hsa-miR-6769b-3p, hsa-miR-6778-3p, hsa-miR-6780b-3p, hsa-miR-6783-3p, hsa-miR-6785-5p, hsa-miR-6787-3p, hsa-miR-6790-3p, hsa-miR-6797-3p, hsa-miR-6807-5p,
hsa-miR-6809-5p, hsa-miR-6810-5p, hsa-miR-6817-3p, hsa-miR-6821-3p, hsa-miR-6825-5p, hsa-miR-6832-3p, hsa-miR-6838-5p, hsa-miR-6843-3p, hsa-miR-6845-3p, hsa-miR-6848-3p, hsa-miR-6849-3p, hsa-miR-6851-5p, hsa-miR-6852-5p, hsa-miR-6853-5p, hsa-miR-6857-5p, hsa-miR-6865-3p, hsa-miR-6870-5p, hsa-miR-6873-3p, hsa-miR-6883-5p, hsa-miR-6890-3p, hsa-miR-6892-3p, hsa-miR-7-5p, hsa-miR-7110-3p, hsa-miR-7111-5p, hsa-miR-7151-3p,
hsa-miR-7152-5p, hsa-miR-7153-5p, hsa-miR-7156-3p, hsa-miR-7158-3p, hsa-miR-7161-5p, hsa-miR-7162-3p, hsa-miR-7162-5p, hsa-miR-744-3p, hsa-miR-744-5p, hsa-miR-764, hsa-miR-7847-3p, hsa-miR-7851-3p, hsa-miR-8054, hsa-miR-8063, hsa-miR-8082, hsa-miR-8087, hsa-miR-8485, hsa-miR-877-3p, hsa-miR-891b, hsa-miR-892c-5p, hsa-miR-9-5p, hsa-miR-92a-2-5p, hsa-miR-92a-3p, hsa-miR-92b-3p, hsa-miR-93-5p,
hsa-miR-939-3p, hsa-miR-942-3p, hsa-miR-98-5p
